Organism: Homo sapiens
Source: miEAA, miRTarBase mature

microRNAs (1):
- hsa-miR-181b-5p

microRNA set: SIX2
